GO term: positive regulation of multicellular organism growth
Species: Gallus gallus
Database: Gene Ontology annotations
Description: Any process that activates or increases the frequency, rate or extent of growth of an organism to reach its usual body size.
Identifier: GO:0040018
Synonyms: positive regulation of body growth; positive regulation of body size
Parent terms: is a regulation of multicellular organism growth; is a positive regulation of developmental growth; is a positive regulation of multicellular organismal process
Regulates: positively regulates multicellular organism growth
Aspect: biological process
Evidence codes: IEA electronic annotation

Genes annotated directly: involved in, IEA (7):
- GHRHR (growth hormone releasing hormone receptor)
- VIL1 (villin 1)
- SH3PXD2B (SH3 and PX domains 2B)
- A0A8V0ZS95
- GHR (growth hormone receptor)
- GHSR (growth hormone secretagogue receptor)
- SMO (smoothened, frizzled class receptor)
